Organism: Homo sapiens
Source: Harmonizome dataset DrugBank Drug Targets
Set type: drug
Association: protein-drug associations by manual literature curation
Measurement: association by literature curation

Genes (7):
- ALOX5 (arachidonate 5-lipoxygenase)
- KCNQ2 (potassium voltage-gated channel subfamily Q member 2)
- KCNQ3 (potassium voltage-gated channel subfamily Q member 3)
- PTGS1 (prostaglandin-endoperoxide synthase 1)
- PTGS2 (prostaglandin-endoperoxide synthase 2)
- SLC22A6 (solute carrier family 22 member 6)
- SLCO1C1 (solute carrier organic anion transporter family member 1C1)

Gene list: Meclofenamic acid
An aminobenzoic acid that is anthranilic acid in which one of the hydrogens attached to the nitrogen is replaced by a 2,6-dichloro-3-methylphenyl group. A non-steroidal anti-inflammatory drug, it is used as the sodium salt for the treatment of dysmenorrhoea (painful periods), osteoarthritis and rheumatoid arthritis. (Chemical Entities of Biological Interest Ontology, CHEBI_6710)
Link: http://www.drugbank.ca/drugs/DB00939
